Organism: Sus scrofa
Source: Gene Ontology annotations
Aspect: biological process
Evidence codes: IBA biological aspect of ancestor

Genes annotated directly (2):
- UNC13C (unc-13 homolog C): involved in, IBA
- UNC13A (unc-13 homolog A): involved in, IBA

GO term: dense core granule priming
A process that converts unprimed dense core granules (DCVs) to a pool of primed vesicles that are capable of fusing with the plasma membrane (fusion-competent) and thereby releasing their contents. Priming typically occurs after docking.
Identifier: GO:0061789
Synonyms: dense core vesicle priming; large dense-core vesicle priming; LDCV priming
Parent terms: is a protein-containing complex assembly; is a exocytic process; part of dense core granule exocytosis
